breast carcinoma
Rattus norvegicus, Rat Genome Database disease ontology annotations

A breast cancer that has material basis in abnormally proliferating cells derives from epithelial cells.

Identifier: DOID:3459
Synonyms: breast carcinomas; carcinoma of breast; human mammary carcinoma; human mammary carcinomas; mammary carcinoma
Parent terms: is a breast cancer; is a carcinoma
Child terms with annotated genes: breast lobular carcinoma (15); breast ductal carcinoma (81); breast adenocarcinoma (14); breast metaplastic carcinoma (1); Ehrlich tumor carcinoma (3); bilateral breast cancer (12); female breast carcinoma (1); sporadic breast cancer (4); breast carcinoma in situ (58); Invasive Breast Carcinoma (2)
Evidence codes: IEP expression pattern; ISO sequence orthology

Genes annotated directly (174):
- Abce1: ISO PMID:23556449
- Abcg2: ISO PMID:11948115
- Abl2: ISO from ClinVar PMID:23707396
- Abraxas1: ISO from ClinVar PMID:25503501
- Acd: ISO from ClinVar PMID:28492532
- Adam28: ISO PMID:29882245
- Adnp: ISO from ClinVar PMID:24531329
- Afdn: disease progression, ISO PMID:16819513
- Alk: ISO from ClinVar PMID:25741868
- Amacr: severity, ISO PMID:15941950
- Apex1: disease progression, ISO PMID:11748448
- Apob: ISO from ClinVar PMID:26467025
- Ash1l: ISO from ClinVar PMID:23033978
- Atm: ISO from ClinVar PMID:10330348 | disease progression, ISO PMID:10748873
- Atp7b: severity, ISO PMID:11802810
- Atr: ISO from ClinVar PMID:25741868
- Axin2: ISO from ClinVar PMID:25741868
- Bard1: ISO from ClinVar PMID:16199547
- Bcl2l1 (Bcl2-like 1): ISO PMID:16886624
- Bcl2l10: treatment, ISO PMID:22207111
- Bin1: ISO PMID:10652430
- Birc3: ameliorates, ISO PMID:31964418
- Birc5: exacerbates, ISO PMID:31964418
- Birc7: disease progression, ISO PMID:31964418
- Bmpr1a: ISO from ClinVar PMID:11536076
- Brca1: ISO from ClinVar PMID:11044645 | disease progression, ISO PMID:18400253
- Brca2: ISO from ClinVar PMID:1044354
- Brip1: ISO from ClinVar PMID:16116423; ISO PMID:18345034
- Ca9 (carbonic anhydrase 9): disease progression, ISO PMID:17245699
- Cacna1h: ISO from ClinVar PMID:25741868
- Cacna2d1: ISO from ClinVar PMID:20817017
- Cadm1: severity, ISO PMID:17260099
- Casp3: disease progression, ISO PMID:12107344
- Cav1: ISO PMID:11289096; ISO PMID:17915016; ISO from ClinVar PMID:25741868
- Cbx7 (chromobox 7): severity, ISO PMID:21779448
- Cd46: ISO PMID:7532466 | disease progression, ISO PMID:15378282
- Cd59b: disease progression, ISO PMID:12898600
- Cd82: ISO PMID:15958618
- Cd9: disease progression, ISO PMID:16132579
- Cdc25a: disease progression, ISO PMID:19555767
- Cdc25b: disease progression, ISO PMID:15550849
- Cdh1 (cadherin 1): ISO from ClinVar PMID:19139070
- Cdh13 (cadherin 13): ISO PMID:11389090
- Cdk4: ISO PMID:9916925
- Chd7: ISO from ClinVar PMID:15300250
- Chd8 (chromodomain helicase DNA binding protein 8): ISO from ClinVar PMID:22495309
- Chek2: ISO from ClinVar PMID:10617473
- Col1a2: ISO from ClinVar PMID:25741868
- Crebbp: ISO from ClinVar PMID:25741868
- Crp: severity, ISO PMID:14648971
- Ctcf: ISO PMID:15354217
- Cxcl12 (C-X-C motif chemokine ligand 12): susceptibility, ISO PMID:15978329
- Cyp1b1: ISO from ClinVar PMID:10655546
- Cyp24a1: ISO PMID:16180015
- Dcn: ISO PMID:18688028
- Ddr1: ISO PMID:21499918; ISO PMID:29483153
- Ddx41: ISO from ClinVar PMID:25741868
- Dicer1: ISO from ClinVar PMID:19556464
- Dync1h1: ISO from ClinVar PMID:21076407
- Egfr: ISO PMID:18413808 | disease progression, ISO PMID:18522728
- Eno2: ISO PMID:16608642
- Ep300: ISO PMID:12725419
- Epcam: ISO from ClinVar PMID:25741868
- Ercc4: ISO from ClinVar PMID:20221251
- Esr1: disease progression, ISO PMID:15355923 | severity, ISO PMID:18234277
- Fancm (FA complementation group M): ISO from ClinVar PMID:17289582
- Fas: ISO PMID:15792116
- Fbxo11: ameliorates, ISO PMID:25203322
- Fgf2: disease progression, ISO PMID:8532703
- Fgfr3: ISO from ClinVar PMID:28492532
- Fgfr4: ISO from ClinVar PMID:25741868
- Fn1: ISO from ClinVar PMID:28492532
- Foxa1 (forkhead box A1): ameliorates, ISO PMID:27524420
- Fzd1: ISO PMID:15492823
- Fzd2: ISO PMID:15492823
- Ganab (glucosidase II alpha subunit): ISO from ClinVar PMID:25741868
- Gigyf1: ISO from ClinVar PMID:25741868
- Gnb1: ISO from ClinVar PMID:25741868
- Hbb-b1 (hemoglobin, beta adult major chain): ISO from ClinVar PMID:1353069
- Hdac1: ISO PMID:16172792
- Igf2r: ISO PMID:29940770
- Kdm5c: ISO from ClinVar PMID:15586325
- Kdm6b: ISO PMID:23152497
- Kdr: severity, ISO PMID:12378509
- Klk6: ISO PMID:18992199
- Kmt2c: ISO from ClinVar PMID:22726846
- Kmt2d: ISO PMID:20433758
- Lzts1: ISO PMID:18686028
- Mdc1: ISO PMID:17546051
- Met: ISO from ClinVar PMID:21774103
- Mitf (melanocyte inducing transcription factor): ISO from ClinVar PMID:10578055
- Mlh1: ISO from ClinVar PMID:10573010
- Mlh3: ISO from ClinVar PMID:25741868
- Mmp14 (matrix metallopeptidase 14): disease progression, ISO PMID:9158005
- Mre11: ISO PMID:14511253; ISO PMID:19383352; ISO from ClinVar PMID:23080121
- Msh2: ISO from ClinVar PMID:12660027; ISO PMID:16996262 | disease progression, ISO PMID:10769643 | severity, ISO PMID:17394628
- Msh6: ISO from ClinVar PMID:10537275; ISO from ClinVar PMID:11470537
- mt-Nd1: ISO from ClinVar PMID:25741868
- Mtus1: ISO PMID:19794912
- Mutyh: ISO from ClinVar PMID:11818965
- Mybpc3: ISO from ClinVar PMID:16181148
- Myd88: ameliorates, ISO PMID:22088941 | treatment, ISO PMID:20823152
- Myh11: ISO from ClinVar PMID:25741868
- Naip6: disease progression, ISO PMID:31964418
- Ncoa1: severity, ISO PMID:17902051
- Ncoa3: severity, ISO PMID:12725419
- Nf1: ISO from ClinVar PMID:10678181
- Nme1 (NME/NM23 nucleoside diphosphate kinase 1): ISO PMID:9036878
- Nqo2: disease progression, ISO PMID:21351093
- Nthl1: ISO from ClinVar PMID:25741868
- Palb2: ISO from ClinVar PMID:17200668
- Parl: severity, ISO PMID:24185965
- Pdgfra: disease progression, ISO PMID:16741576
- Pdgfrb: disease progression, ISO PMID:16741576
- Pik3ca: ISO from ClinVar PMID:15016963
- Pla2g6: ISO from ClinVar PMID:16783378
- Plcg1: ISO PMID:1683701
- Plk1 (polo-like kinase 1): severity, ISO PMID:15785925
- Plk3: disease progression, ISO PMID:15785925
- Pms2: ISO from ClinVar PMID:16199547
- Pold1: ISO from ClinVar PMID:25559809
- Pole: ISO from ClinVar PMID:16199547
- Pomt2: ISO from ClinVar PMID:15894594
- Pot1: ISO from ClinVar PMID:25741868
- Prss8: ISO PMID:11774283
- Psmb9: IEP PMID:21889127
- Ptch1: ISO from ClinVar PMID:25741868
- Ptch2: ISO from ClinVar PMID:25741868
- Pten: ISO from ClinVar PMID:16773562
- Rad50: ISO from ClinVar PMID:19409520
- Rad51c: ISO from ClinVar PMID:20400964
- Rb1: ISO from ClinVar PMID:25741868
- Rhoa: ISO PMID:17007568
- Rint1: ISO from ClinVar PMID:25741868
- Rrm2: ISO PMID:21556566
- Rrm2b: ISO from ClinVar PMID:18504129
- RT1-Db1 (RT1 class II, locus Db1): ISO PMID:15382064
- Scn5a: ISO from ClinVar PMID:11535573
- Sdha: ISO from ClinVar PMID:25741868
- Sdhc: ISO from ClinVar PMID:25741868
- Sdhd: ISO from ClinVar PMID:22517554
- Set: ISO from ClinVar PMID:25741868
- Slx4: ISO from ClinVar PMID:25741868
- Smad2: disease progression, ISO PMID:11809701
- Smad4: ISO from ClinVar PMID:25741868
- Smarca4: ISO from ClinVar PMID:21163964
- Smarce1: ISO from ClinVar PMID:28492532
- Snw1 (SNW domain containing 1): severity, ISO PMID:24150787
- Sox4: ISO PMID:29882245
- Sptbn2: ISO from ClinVar PMID:28492532
- Srd5a1 (steroid 5 alpha-reductase 1): ISO PMID:15212687
- Srd5a2: ISO PMID:15212687
- Stag1: ISO from ClinVar PMID:25741868
- Stat1: disease progression, ISO PMID:12374673
- Stk11 (serine/threonine kinase 11): ISO from ClinVar PMID:10780518; ISO PMID:16785781; ISO from ClinVar PMID:25741868
- Terc (telomerase RNA component): disease progression, ISO PMID:12237877; ISO PMID:16841302
- Tert: ISO from ClinVar PMID:15814878
- Tfrc: ISO PMID:11497259
- Th: ISO from ClinVar PMID:26467025
- Thoc5: ISO PMID:16959974
- Thrb: ISO PMID:2573734
- Timp3 (TIMP metallopeptidase inhibitor 3): ISO PMID:18205041 | disease progression, ISO PMID:17032447
- Tnxb: ISO from ClinVar PMID:25741868
- Tp53: ISO from ClinVar PMID:10411893
- Trpv4: ISO from ClinVar PMID:20503319
- Tsc2: ISO from ClinVar PMID:25741868
- Twist1 (twist family bHLH transcription factor 1): exacerbates, ISO PMID:27524420
- Tyr: ISO from ClinVar PMID:25577957
- Vegfc: ISO PMID:19382240
- Wnt2: disease progression, ISO PMID:7903963
- Xiap: exacerbates, ISO PMID:31964418
- Xrcc2: ISO from ClinVar PMID:28492532
- Zap70: ISO from ClinVar PMID:25741868
- Zfhx3: disease progression, ISO PMID:15671546

Genes annotated directly: ISO from ClinVar (7):
Cd55, Efcab5, Myo6, Prc1, Hsf4, Pou1f1, Glmn

Shown not to apply (1):
- Kdr : no association, ISO PMID:15753992

Further genes annotated to more specific terms (135):
Bag1 Erbb2 Areg Notch4 Atf4 Sdhb Phb1 Myh9 Csnk1e Socs2 Ccn6 Nherf1 Bnip3 Mier3 Fgd1 Rictor Apc Mc1r Tp53bp2 Ptges Plk4 St14 Cdkn2a Ksr1 Pak2
Cd40lg Jup Tff1 Slc2a1 Il13 Ccne1 Mxi1 Timp4 Bcl2 Runx3 Agtr1a Vegfa Ncoa4 Cdkn2a_v1 Pcna Nefl Slco1b2 Cldn4 Ctnnb1 Mmp2 Hoxb7 Ccnd2 Ccng1 Ceacam20 Tp73
Ubr5 Arpc2 Nbn Fosl1 Hoxb13 Cd274 Xrcc1 Serpinb5 Akt1 Anxa1 Timp2 Pax7 Rela Tmbim6 Mmp9 Ar Cdkn2a_v2 Snta1 Socs1 Lztr1 Mmp13 Nfkb2 Tymp Klk10 Foxc1
Wif1 Gen1 Ebag9 Tnf Erbb3 Ang Clu Anxa2 Bsg Akr1c3 Cd44 H19 Ptk2 Hif1a Stat5a Map2k4 Abcb1a Muc1 Prkci Hsd17b1 Il18 Ccnd3 Src Brms1 Ccnd1
Cat Crkl Ccl5 Adgrb1 Aurka Flt1 Fgfr2 Erbb4 Bcar1 Cdkn1a Pgr Fhit Tnfrsf10b Ldhb Ppp1r12b Kit Prkca Dlg1 Ezh2 Inha Rad54l Faslg Socs3 Ptger1 Top2a
Ptgs2 Casp6 Ntrk3 Cd40 Kiss1 Agtr2 Ager Ctnna1 Acod1 Sod2
